Organism: Homo sapiens
Source: Harmonizome dataset GeneSigDB Published Gene Signatures
Set type: PubMedID
Association: gene-PubMedID associations by PubMedID of publication reporting gene signature
Measurement: association by data aggregation

Genes (9):
RUNX1, NOTCH2, BTG3, CFLAR, REL, SNIP1, CDC14A, TNFRSF21, BNIP2

Set: 17456054-Table2
Study: PMID:17456054
Link: http://genesigdb.org/genesigdb/signaturedetail.jsp?signatureId=17456054-Table2
